1-Butanol
Homo sapiens, Harmonizome dataset CTD Gene-Chemical Interactions

Link: http://ctdbase.org/detail.go?type=chem&acc=D020001
Set type: chemical
Association: gene-chemical associations by manual literature curation
Measurement: association by literature curation

Genes (54):
GABRG2 ARF6 GRM1 FGR AVP AKT1 SLC2A4 PTK2B GH1 CASP9 VEGFA MAPK1 CHRNB2 PLD2 HTR3A SLC2A1 EGF PLD1 CREB1 PTGS2 PRKCA IL1B PIP5K1A RACK1 PDGFB
CHRNA2 RPS6KB1 GABRA1 SPHK1 C5 STS CHRNB4 CASP3 CCND3 MAPK3 EGFR ABCA1 ALOX5 RELA PENK GRM5 OPRM1 GABRB2 PRKCZ AGT RPS6KB2 CAT PRKCB CHRNA4 MTOR
EIF4EBP1 P2RY1 HTR3B IL2
